Phenotype: protein secretion: delayed
Species: Saccharomyces cerevisiae S288C
Database: Saccharomyces Genome Database phenotype annotations
Description: Transport of proteins out of the cell by fusion of a membrane-bounded vesicle containing the proteins by fusion of the vesicle with the plasma membrane.

Genes whose perturbation gives this phenotype (1):
- PFY1 (profilin): null, classical genetics, delay in the secretion of mature α-factor PMID:9720869
